Organism: Schizosaccharomyces pombe
Source: Gene Ontology annotations
Aspect: biological process
Evidence codes: IMP mutant phenotype; ISS sequence or structural similarity

Genes annotated directly (2):
- plr1: involved in, IMP PMID:10438489
- akr7: involved in, ISS

GO term: pyridoxal biosynthetic process
The chemical reactions and pathways resulting in the formation of 3-hydroxy-5-(hydroxymethyl)-2-methyl-4-pyridinecarboxaldehyde, one of the vitamin B6 compounds.
Identifier: GO:0042821
Synonyms: pyridoxal anabolism; pyridoxal biosynthesis; pyridoxal formation; pyridoxal synthesis
Parent terms: is a pyridoxal metabolic process; is a vitamin B6 biosynthetic process; is a aldehyde biosynthetic process
